positive regulation of gene expression
Homo sapiens, Harmonizome dataset GO Biological Process Annotations 2025

Any process that increases the frequency, rate or extent of gene expression. Gene expression is the process in which a gene's coding sequence is converted into a mature gene product or products (proteins or RNA). This includes the production of an RNA transcript as well as any processing to produce a mature RNA product or an mRNA (for protein-coding genes) and the translation of that mRNA into protein. Some protein processing events may be included when they are required to form an active form of a product from an inactive precursor form. (Gene Ontology, GO_0010628)

Link: http://amigo.geneontology.org/amigo/term/GO:0010628
Set type: biological process
Association: gene-biological process associations from curated gene annotations
Measurement: association by literature curation

Genes (437):
ABCF1 ACTA1 ACTA2 ACTC1 ACTG1 ACTG2 ADAM19 ADM2 ADRA2A ADTRP AFDN AGO2 AGPAT1 AGPAT2 AGR2 AGXT AKT1 ALKBH1 ALKBH4 ALOX12B AMH ANGPT1 ANK2 ANK3 APP
AREG ARID5A ATF4 ATM ATP13A2 AVPR2 BATF BCL3 BMP2 BMP4 BMP6 BMP7 BMPR1A BMPR1B BMPR2 BPNT1 BRAF BRCA1 BRDT BTN3A1 C1QTNF1 C1QTNF3 CADM1 CALCOCO1 CALCR
CARD9 CCDC88B CCL2 CCL3 CD28 CD34 CD36 CD3E CD46 CD74 CDH15 CDH5 CDKN2A CELF1 CIRBP CITED1 CITED2 CLDN19 CLDN3 CLDN5 CLEC6A CLEC7A CLEC9A CLSTN1 CLU
CNTF CPEB3 CRTAM CSDE1 CSF1 CSF2 CSRP1 CTCF CTCFL CTSH CUX2 CXCL8 DAND5 DDRGK1 DDX3X DGKQ DHX36 DKK1 DLL1 DLL4 DNAJA4 DNMT1 DNMT3B DTNBP1 DYRK1A
E2F1 EEF2 EGF EGR1 EIF2AK2 EIF2AK3 EIF3C EIF3D EIF3E EIF4A3 EIF4G3 EIF6 ELAVL1 ELAVL4 EMILIN1 EPB41L4B EPHB2 EPHX2 ERBB2 ERCC6 EREG ERN1 ERP29 ETS1 EZR
F3 FBLN1 FCER2 FER1L6 FGF8 FGFR4 FGR FLOT1 FMR1 FN1 FOXD1 FUBP1 FUBP3 FXR1 FXR2 GAPDH GAS6 GATA2 GATA5 GCGR GDNF GJA1 GLMN GPER1 GSK3A
GSK3B GSN GUF1 HABP4 HAND2 HCFC1 HDAC1 HFE HGS HHLA2 HIF1A HILPDA HINFP HMGA2 HMGN5 HNRNPD HNRNPLL HOXA5 HOXD3 HPN HSPA1A HSPA1B HTR2B IAPP ID2
IFI16 IFNG IFNGR1 IGF1 IL10 IL13 IL15 IL17F IL1A IL1B IL21 IL26 IL32 IL33 IL4 IL6 INHBA INS ITGAX ITGB8 ITK KAT2A KLF4 KLRF2 LAMP3
LAMTOR5 LARP1 LARP1B LARP4 LARP4B LEF1 LGALS9 LGALS9C LILRB1 LIMS1 LRP3 LURAP1 MAP2K1 MAP2K2 MAPK11 MAPK14 MAPK8 MAPK9 MARK1 MAZ MBD4 MBIP MED23 MED26 MEF2C
METTL14 METTL3 METTL5 MITF MSN MT3 MTOR MUSK MYC MYCN MYD88 MYLK2 MYOM1 NAMPT NANOS3 NAT10 NAT8 NDUFA2 NFAM1 NFE2L2 NGF NIBAN1 NKX2-1 NKX3-1 NLRP3
NOG NOTCH1 NOX5 NPM1 NR0B2 NR5A1 NR5A2 NRAS NRXN1 NSUN5 NTRK2 NTRK3 NTS NTSR1 NWD1 OCLN ODAM OGT OLFM1 OSR1 OSR2 OTUD6B OVOL2 P2RX7 PARK7
PAX6 PCIF1 PDCD10 PDCD5 PDCL3 PDE2A PDGFB PF4 PGR PHB1 PID1 PIK3CB PIK3CG PIK3R1 PIK3R3 PKP1 PKP3 PLA2R1 PLCG2 PLSCR1 PLXNB2 POLDIP3 POLR2A POU3F1 POU3F3
POU4F1 PPARG PPARGC1A PPM1F PRKCSH PRKDC PRKN PRMT1 PRR16 PSEN1 PTGER4 PTPN22 PYM1 RAB27A RAMP2 RAMP3 RBM20 RBM22 RBM24 RBM3 RBMS3 RDX RELA REST RGCC
RHOXF1 RHOXF2 RHOXF2B RIGI RIMS1 RIPK1 RLN2 RNF207 ROBO1 ROCK1 ROCK2 RPL11 RPL23 RPL26 RPL5 RPS27L RPS3 RPS4X RPS6KB1 RPS7 S100A13 S100A9 SAA2 SAMD4A SCAMP5
SCX SEC16B SETX SFRP4 SLC11A1 SLC24A3 SLC26A9 SLC2A10 SLC38A2 SMAD3 SMAD4 SMOX SNF8 SOD1 SOX11 SOX9 SPRY2 SRPK2 SRY SSB STAP1 STAT3 STK39 STOX1 TADA3
TCF23 TENT4A TENT4B TENT5B TERF2 TESC TFAP2A TFR2 TFRC TGFB1 TGFBR1 TGFBR3 THBS1 TICAM1 TLE1 TLR2 TLR3 TLR4 TLR6 TLR9 TMEM119 TMIGD2 TNF TNFSF4 TNNC1
TOR2A TP53 TREM2 TSLIG3A TSLIG3B TTBK1 TTR TWIST1 TXK TYROBP U2AF2 UBR5 UPF3A UPF3B VDR VEGFA VPS35 VSIR VSTM2A WARS1 WNT16 WNT3 WNT3A WNT5A WNT6
WT1 YAP1 YTHDF1 YTHDF3 ZBTB7B ZC3H12A ZCCHC4 ZNF547 ZNF580 ZNF683 ZNF804A ZPR1
